Mucoepidermoid carcinoma
Homo sapiens, Enrichr library Rare Diseases GeneRIF Gene Lists

Set type: genes associated with a disease
Resource: https://www.ncbi.nlm.nih.gov/gene/about-generif

Genes (148):
ABCB1, ABCC1, ADAM17, ALCAM, ALDH1A1, ANGPT1, ANGPT2, ANO1, AR, AREG, ATF1, ATF4, ATM, AZGP1, BAP1, BCL2, BSG, BSND, BUB1, BZW1, BZW2, CA6, CAV1, CCL20, CCND1,
CCR6, CD44, CDH1, CDH3, CDKN1B, CDKN2A, CHEK2, CLCA1, CLDN3, CLDN7, CREB3, CRTC1, CRTC3, CTNNAL1, CTNNB1, CTNNBIP1, CXCL8, CXCR4, DEFA1, DEFA3, DEFA4, DICER1, DNMT1, DNMT3A, EGFR,
EIF2S1, EIF5, ENG, EPCAM, ERAP1, ERBB2, ERBB3, EWSR1, FGF2, FHIT, FLT1, FOXM1, GATA3, GMNN, GSK3B, HDAC7, HIF1A, HMGA2, HMMR, HMOX1, HOXB7, HOXB9, HSPD1, ID1, IFNG,
IGF2BP3, IL6, IL6R, KLK10, KLK13, KLK14, KLK8, KRAS, KRT20, KRT7, LYZ, MAML2, MAPK1, MAPK3, MCM2, MCM3, MDM2, MKI67, MMP7, MUC1, MUC19, MUC2, MUC4, MUC5AC, MUC6,
MYB, NES, NFE2L2, NOTCH1, NTF3, NTRK3, NUMB, PAX8, PLAG1, POU5F1, PRDX1, PROM1, PTGER2, PTGER4, PTGS2, PTHLH, PTPN11, PTPN6, RUNX3, SCGB2A2, SERPINB5, SFN, SFRP1, SKP2, SLC2A1,
SLC5A5, SMAD4, SOX10, SP1, SPHK1, STAG2, STAT5A, STK11, TGFA, TGFB1, THBS1, THBS2, TNFRSF10B, TNFRSF1A, TP53, TP63, TPX2, TSC22D1, TWIST1, TYMP, VEGFA, WIF1, WWOX
